PMC7672124-Table 2.XLSX-mRNA Up Treat Vs Control-Unnamed 23
Homo sapiens, Enrichr library Rummagene signatures

Study: PMC7672124
Set type: gene sets mined from supplementary tables of open-access papers
Resource: https://rummagene.com/

Labelled up (488):
ABHD11, ACAA2, ACAN, ACOT7, ADAM12, ADAM7, ADAMTS12, ADAMTS2, ADCK5, ADGRL4, ADORA2B, AGMAT, AHCY, AIMP2, AKAP5, AMMECR1, ANGPT2, ANK1, ANKS4B, ANLN, ANXA8, ANXA8L1, AP1S1, APLNR, ARHGAP11A,
ARHGEF4, ARPC1B, ASCL2, ASPM, ATAD3A, ATAD3B, ATAD3C, ATP10B, AURKA, BAIAP2L2, BBS12, BCO1, BMP1, BMP8A, BMP8B, BTBD16, BUB1B, BYSL, C1QTNF6, CACNB1, CAD, CAMK2N1, CAMKK1, CBFB, CBLC,
CCDC152, CCDC34, CCDC74A, CCDC74B, CCL18, CCL26, CCL3, CCL3L1, CCL3L3, CCN4, CCNA2, CCNB1, CCNB2, CCNF, CCRL2, CCT3, CD276, CD300E, CD55, CDC20, CDCA7, CDCA8, CDK1, CDKN3, CDT1,
CEACAM1, CEACAM5, CEACAM6, CEACAM7, CEMIP, CENPA, CENPE, CENPF, CENPH, CENPI, CENPL, CENPM, CENPO, CENPW, CEP55, CGAS, CHEK1, CHEK2, CHRNA1, CHRNA5, CHST1, CHSY3, CKAP2, CKLF, CKS2,
CLDN1, CLDN2, CLDN7, CLN6, CLRN3, COL1A1, COL27A1, COL4A1, COL4A2, COL7A1, COLGALT1, COXFA4L2, CR2, CXCL1, CXCL2, CXCL3, CXCL5, CXCL6, CYP26B1, CYP27B1, CYP2J2, DARS2, DCTPP1, DDX39A, DEPDC1,
DGAT1, DHFR, DHFR2, DIAPH3, DKKL1, DLGAP5, DNAAF5, DQX1, DTL, DTX2, DYSF, E2F3, E2F7, ECT2, EGFLAM, ELK1, ELL3, ENC1, ENO1, EPHB2, ESCO2, ETV6, EXO1, FAM151B, FANCA,
FANCD2, FAR2, FCGR2A, FERMT1, FGFBP3, FIGNL1, FJX1, FMNL3, FSCN1, FUOM, FXYD3, GALNT1, GAPDH, GAREM2, GCNT3, GGCT, GINS1, GINS2, GINS4, GJB2, GPATCH4, GPRIN1, GPSM2, GPX2, GTSE1,
GUCA1B, H1-3, H1-5, H2AC12, H2AC21, H2AC4, H2AC7, H2AC8, H2BC11, H2BC13, H2BC18, H2BC5, H3C13, H3C14, H3C15, H3C2, H4C1, H4C11, H4C12, H4C13, H4C14, H4C15, H4C16, H4C2, H4C3,
H4C4, H4C5, H4C6, H4C8, H4C9, HASPIN, HJURP, HKDC1, HMGA1, HMGB2, HMGB3, HMMR, HNF4A, HNF4G, HOXC11, HPSE, IFNGR2, IGF2, IGF2BP3, IGFBP1, IL17RB, IL24, IL2RA, IL6, INHBA,
INPP5F, INTS8, JCAD, KCNE3, KCNF1, KCNIP1, KCNJ2, KIF11, KIF15, KIF18A, KIF18B, KIF20B, KIF21B, KIF22, KIF23, KIF26B, KIF2C, KIF4A, KIF4B, KIFC1, KLK1, KRT14, KRT17, KRT80, LAMC3,
LCTL, LDAF1, LDHA, LIPG, LMNB1, LMNB2, LMO7, LMTK2, LPGAT1, LRP8, LRRC3, LRRC34, MACC1, MAD2L1, MAP3K20, MAPK15, MARCKSL1, MARVELD3, MBLAC2, MCM10, MCM2, MCM4, MCM7, MELK, MELTF,
MEOX1, MEST, MKI67, MMP12, MMP14, MMP3, MROH1, MTFR2, MTHFD1L, MTMR11, MUC3A, MUC3B, MYB, MYBL2, NCOA7, NDC80, NDE1, NECTIN1, NEK2, NETO2, NMU, NOP56, NT5DC2, NUDT1, NUDT15,
NUF2, NUSAP1, OBI1, OIP5, ONECUT3, P2RY6, PACC1, PADI2, PAFAH1B3, PAICS, PALM2AKAP2, PAQR4, PARPBP, PARVB, PBK, PCDH12, PCLAF, PCNA, PCSK9, PDSS1, PIMREG, PIWIL1, PKDCC, PKM, PLAU,
PLAUR, PLEKHS1, PLK1, PLK4, PLOD1, PLP2, PODNL1, POF1B, POLD3, POLQ, POLR1F, PON2, PPA1, PPP1R1B, PRIM2, PRKDC, PRSS1, PRSS2, PRSS3, PRSS3P2, PSG1, PSG3, PSG4, PSG6, PSG7,
PSG8, PSG9, PXDN, PYGB, QPCT, RACGAP1, RAD18, RAD51, RAD51AP1, RAD51D, RAI14, RAPGEF5, RBFOX2, RBL1, RCC1, RCC2, REEP4, RFC3, RHBG, RMI2, RNF125, RNFT2, RRM2, RSU1, RUMY1,
RUMY2, RUMY3, RUMY4, S100A10, S100A16, S100A3, SCD, SEC14L2, SEMA5B, SERPINB5, SERPINE1, SERPINH1, SGO1, SGO2, SHCBP1, SLC11A1, SLC16A13, SLC27A2, SLC27A4, SLC28A3, SLC35A2, SLC35D4, SLC43A2, SLC52A3, SLC5A1,
SLCO4A1, SNX8, SPC24, SPC25, SPIN4, SPTBN5, ST8SIA2, STEAP1, STEAP1B, STIL, STMN1, TFAP2C, TFAP4, TFF3, TGIF1, TICRR, TIPIN, TMEM182, TMEM62, TMEM63A, TNFRSF11A, TNRC18, TOMM40, TOP2A, TP53I11,
TPX2, TRAF2, TREM1, TRIM15, TRIM59, TRIM7, TRIP13, TRIQK, TSPAN9, TSPO2, TTK, TTYH3, TUBA1A, TUBA1C, TUBB3, TYMS, UBE2T, ULBP1, ULBP2, ULBP3, UPP1, URB2, USP17L1, USP17L10, USP17L11,
USP17L12, USP17L13, USP17L15, USP17L17, USP17L18, USP17L19, USP17L2, USP17L20, USP17L21, USP17L22, USP17L24, USP17L25, USP17L26, USP17L27, USP17L28, USP17L29, USP17L3, USP17L30, USP17L4, USP17L5, USP17L6P, USP17L7, USP17L8, USP6NL, VAV2,
VMO1, VWA1, VWF, WDHD1, WDR1, WNT5A, XYLT1, ZNF469, ZNF598, ZNF703, ZNF775, ZWILCH, ZWINT
